Organism: Dictyostelium discoideum
Source: Gene Ontology annotations
Aspect: biological process
Evidence codes: IBA biological aspect of ancestor

Genes annotated directly (2):
- commd1 (COMM domain-containing protein 1): involved in, IBA
- DDB_G0293476 (hypothetical protein): involved in, IBA

GO term: positive regulation of protein ubiquitination
Any process that activates or increases the frequency, rate or extent of the addition of ubiquitin groups to a protein.
Identifier: GO:0031398
Synonyms: up regulation of protein ubiquitination; up-regulation of protein ubiquitination; upregulation of protein ubiquitination
Parent terms: is a regulation of protein ubiquitination; is a positive regulation of protein modification by small protein conjugation or removal
Regulates: positively regulates protein ubiquitination
